pneumoconiosis
Saccharomyces cerevisiae S288C, Alliance of Genome Resources disease annotations

An interstitial lung disease that is caused by the inhalation of dust.

Identifier: DOID:10316
Synonyms: pneumoconioses
Parent terms: is a interstitial lung disease; is a Lung Injury; is a Occupational Diseases
Child terms with annotated genes: asbestosis (1); berylliosis (1); silicosis (8)
Evidence codes: IEA electronic annotation

Associated genes (6):
- CTA1 (catalase A): marker via orthology, IEA based on CAT (Hsa)
- CTT1 (catalase T): marker via orthology, IEA based on CAT (Hsa)
- SSA1 (Hsp70 family ATPase SSA1): implicated via orthology, IEA based on HSPA1B (Hsa), HSPA1L (Hsa)
- SSA2 (Hsp70 family chaperone SSA2): implicated via orthology, IEA based on HSPA1B (Hsa), HSPA1L (Hsa)
- SSA3 (Hsp70 family ATPase SSA3): implicated via orthology, IEA based on HSPA1B (Hsa), HSPA1L (Hsa)
- SSA4 (Hsp70 family chaperone SSA4): implicated via orthology, IEA based on HSPA1B (Hsa), HSPA1L (Hsa)

Further genes annotated to more specific terms (8):
ARC35, CAR1, CTS2, EST2, HMX1, NOP13, NSR1, PKC1
